Organism: Homo sapiens
Source: miEAA, miRWalk GO mature

microRNAs (16):
hsa-miR-103a-3p, hsa-miR-7-5p, hsa-miR-18a-3p, hsa-miR-192-5p, hsa-miR-124-3p, hsa-miR-93-5p, hsa-miR-744-5p, hsa-miR-183-5p, hsa-miR-16-5p, hsa-miR-335-5p, hsa-miR-128-3p, hsa-miR-19b-3p, hsa-miR-18a-5p, hsa-miR-340-5p, hsa-miR-130b-3p, hsa-miR-155-5p

microRNA set: GO0006198 camp catabolic process
